Organism: Homo sapiens
Source: Gene Ontology annotations
Aspect: molecular function
Evidence codes: EXP inferred from experiment; IBA biological aspect of ancestor; IDA direct assay; IEA electronic annotation

Genes annotated directly (1):
- MLYCD: enables, IDA PMID:10417274; EXP PMID:10455107; IDA PMID:10455107; IDA PMID:15003260; 4 more

GO term: malonyl-CoA decarboxylase activity
Catalysis of the reaction: malonyl-CoA = acetyl-CoA + CO2.
Identifier: GO:0050080
Parent terms: is a carboxy-lyase activity
